Organism: Homo sapiens
Source: DSigDB
Evidence: kinase inhibitor profiling, GSK panel

Targets (1):
- MAPK14 (mitogen-activated protein kinase 14): 9.21% of control activity at 1uM

Compound: SB-236687
